Organism: Dictyostelium discoideum
Source: Gene Ontology annotations
Aspect: biological process
Evidence codes: IBA biological aspect of ancestor

Genes annotated directly (3):
- gnt10 (GlcNAc transferase): involved in, IBA
- gnt11 (GlcNAc transferase): involved in, IBA
- gnt9 (GlcNAc transferase): involved in, IBA

GO term: chondroitin sulfate proteoglycan biosynthetic process
The chemical reactions and pathways resulting in the formation of chondroitin sulfate proteoglycans, which consist of a core protein linked to a chondroitin sulfate glycosaminoglycan. The chondroitin sulfate chain is composed of the repeating disaccharide unit beta-(1,4)-D-glucuronic acid-beta-(1,3)-N-acetyl-D-galactosamine, the latter of which can be O-sulfated. Chondroitin sulfate chains are covalently linked to serine/threonine residues (O-linked) of the core protein via a tetrasaccharide linker sequence (xylose-galactose-galactose-glucuronate).
Identifier: GO:0050650
Synonyms: chondroitin sulfate proteoglycan anabolism; chondroitin sulfate proteoglycan biosynthesis; chondroitin sulfate proteoglycan formation; chondroitin sulfate proteoglycan synthesis; chondroitin sulphate proteoglycan biosynthesis; chondroitin sulphate proteoglycan biosynthetic process
Parent terms: is a proteoglycan biosynthetic process; is a chondroitin sulfate proteoglycan metabolic process; is a protein O-linked glycosylation via xylose
